Organism: Homo sapiens
Source: Enrichr
Each entry lists genes read from a pathway figure of a published paper.

PMC5327616 F9: STAT3, MLST8, CASP3, RICTOR, MSC, MTOR, TLR4
PMC5328506 F4: RIPK3, IFNG, NLRP3, FADD, TNF, MLKL, IL18, RIPK1
PMC5328691 F2: ATF2, MCFD2, ELF2, PLK3, B3GAT3, CRELD1, ATF6, ATF4
PMC544835 F1: CETP, ABCA1, APOA1, LCAT, LDLR, APOB
PMC5329138 F2: MAVS, TBK1, STAT2, TRAF6, IRF9, TRAF3, IFNAR1, IFNAR2
PMC5331050 F5: NOD1, NOD2, TAB3, TAB2, TAB1
PMC5331196 F1: MAVS, STAT1, STAT2, IRF3, IRF9
PMC5332432 F1: C5, FH, CD59B, FHL1, TCN1, CD59, FLNB, C3
PMC5332937 F1: LEF1, GSK3A, APC, LRP6, AXIN2, LRP5
PMC5333035 F5: APC, GMNN, AKT1, CDK1, FGF4
PMC5076853 F1: SHARPIN, TRADD, TAB3, TNF, TRAF2, TAB2, RIPK1
PMC5334358 F1: SAP130, CYLD, TRAF5, TRADD, FADD, HMGB1, TRAF2, S100A9
PMC5335555 F6: SMAD3, SMAD2, SRC, SOX2, PRDM1, PRDM14
PMC3836673 F1: TF, SRC, SP1, TRF, SOST, GRB2
PMC5336482 F2: MYD88, TBK1, TRAF6, IRF3, TRAF3, CD14, TLR4
PMC7352466 F2: CXCL10, TBK1, IRF3, CCL5, CGAS
PMC5834792 F3: HGF, ERBB3, TGFA, EGFR, ALK, EML4
PMC2612755 F5: FLT3, PTEN, IGF1, MTOR, EGFR
PMC5338674 F7: WEE1, RAD51, PARP2, ATM, BRCA1, ATR
PMC5338934 F1: CES1, ABCC2, ABCB1, ABCB1A, APC, CES1D, CES2H, CES2
PMC7779537 F8: SMAD3, SMAD2, SMAD4, SERPINE1, TP53
PMC5340232 F7: GSK3B, APC, CDH1, LRP6, LRP5, FILIP1L
PMC5340842 F1: TF, MAP2K2, MAP3K1, MAP2K3, MAP3K2, MAP2K1, TRF, BAK1
PMC5341142 F2: EGR1, PDGFRA, SP1, LRP1, PDGFC
PMC5341237 F1: SOCS3, FASN, STAT3, FAS, IL6R
PMC5814228 F6: ADAM17, DTX3L, EP300, DTX4, NCSTN, NUMB
PMC5342493 F5: TGFB1, NRP1, SMAD2, CDH5, CCN2
PMC5342722 F7: MSLN, BAD, STAT3, CDK2, BAX, WNT1, MMP9
PMC5342987 F1: BMP4, BMPR2, SMAD4, BAMBI, SMURF2, SMAD7, SMAD6
PMC5343002 F2: NMNAT2, NAMPT, NMNAT1, NAPRT, NMNAT3
PMC2631033 F1: CASP9, TRADD, CASP3, FADD, TNF, TRAF2, BID
PMC5343325 F3: BAD, MYC, CDK2, CASP3, ATM, PTEN, TSC2, ATR
PMC5343325 F5: EPO, IL6, PIM1, STAM, CBL
PMC4898593 F5: RHOA, SRC, SYK, RHOH, PLCG2, DOCK2, CDC42
PMC5343808 F2: MMP7, GSK3B, APC, MYC, WNT1, NEUROD1
PMC5343835 F3: GSK3B, APC, CDH1, LRP6, LRP5, AQP1
PMC5343846 F1: WT1, APC, LRP6, AXIN2, LRP5, DKK1, CDC73, HIC1
PMC5344271 F3: NOTCH1, HGF, IGF1, EGFR, IGF1R
PMC5344275 F2: BAD, FAS, HGF, BAX, GAB1
PMC5344425 F1: FOXA2, AR, FOXA1, GSK3B, STAT3, TNF

Collection: PFOCR Pathways 2023
